# Endothelial cell, Brain, Melanoma

Organism: Homo sapiens
Source: CellMarker 2.0
Tissue: Brain
Condition: Melanoma

Marker genes (1):
- CLDN5 (claudin 5): experiment (PMID 33433612)

Cell Ontology: CL:0000115
Papers: Invasive growth associated with cold-inducible RNA-binding protein expression drives recurrence of surgically resected brain metastases. Neuro-oncology 2021 (PMID 33433612)
